# Strabismus and other disorders of binocular eye movements

Organism: Homo sapiens
Source: Enrichr library PheWeb 2019
Set type: genes mapped to variants associated with a trait
Resource: http://pheweb.sph.umich.edu/

Genes (16):
ZNF385D, RBPMS2, AXDND1, ADCY1, LINC02899, FSTL5, SULT1C4, CSMD3, MAT2B, AC107021.1, ADAMTS2, ZSWIM6, RBKS, PRDM9, CAMKK1, MRPL33
